TAM protein secretion complex
Escherichia coli K-12, Gene Ontology annotations

A heterooligomeric protein complex that spans the bacterial periplasm and enables the secretion of adhesin proteins in Gram-negative bacteria. In Citrobacter rodentium, Salmonella enterica and Escherichia coli, the TAM complex consists of an Omp85-family protein, TamA, in the outer membrane and TamB in the inner membrane.

Identifier: GO:0097347
Synonyms: translocation and assembly module protein complex
Parent terms: is a protein-containing complex
Aspect: cellular component
Evidence codes: IBA biological aspect of ancestor; IDA direct assay; IPI physical interaction

Genes annotated directly (2):
- tamB (translocation and assembly module subunit TamB): part of, IDA PMID:22466966; IPI PMID:22466966; IBA
- tamA (translocation and assembly module subunit TamA): part of, IDA PMID:22466966; IPI PMID:22466966; IBA
